Organism: Homo sapiens
Source: DSigDB
Evidence: Therapeutic Target Database

Drug s (5):
- AURKA (aurora kinase A)
- AURKB (aurora kinase B)
- FGFR1 (fibroblast growth factor receptor 1)
- KDR (kinase insert domain receptor)
- PPARG (peroxisome proliferator activated receptor gamma)

Multitarget (4):
- KDR (kinase insert domain receptor)
- AURKA (aurora kinase A)
- FGFR1 (fibroblast growth factor receptor 1)
- AURKB (aurora kinase B)

Inhibitor (4):
AURKB AURKA FGFR1 KDR

Agonist (1):
PPARG

Compound: TSU-68
